Tie signaling pathway (GO:0048014)
Homo sapiens, miEAA, GO Annotations indirect mature

microRNAs (4):
- hsa-miR-542-3p
- hsa-miR-125b-5p
- hsa-miR-126-3p
- hsa-miR-145-5p
